Organism: Homo sapiens
Source: Rat Genome Database disease ontology annotations
Evidence codes: IAGP association of genotype and phenotype; ISS sequence or structural similarity

Genes annotated directly (1):
- MCOLN1 (mucolipin TRP cation channel 1): IAGP from ClinVar; IAGP from OMIM; IAGP from ClinVar PMID:10441585; 16 more

Disease: mucolipidosis type IV
A mucolipidosis that is characterized by delayed development and vision impairment that worsens over time.
Identifier: DOID:0080490
Synonyms: ML4; ML IV; Mucolipidosis IV; mucolipidosis type 4; type IV mucolipidoses
Parent terms: is a mucolipidosis
